# thiamine transmembrane transport

Organism: Drosophila melanogaster
Source: Gene Ontology annotations
Aspect: biological process
Evidence codes: IEA electronic annotation

The process in which thiamine is transported across a membrane. Thiamine is vitamin B1, a water soluble vitamin present in fresh vegetables and meats, especially liver.

Genes annotated directly (2):
- CG14694 (uncharacterized protein): involved in, IEA
- CG6574 (uncharacterized protein): involved in, IEA

Further genes annotated to more specific terms (2):
- Tpc1 (Thiamine pyrophosphate carrier protein 1)
- Tpc2 (Thiamine pyrophosphate carrier protein 2)

Identifier: GO:0071934
Synonyms: thiamin transmembrane transport; thiamine membrane transport; vitamin B1 transmembrane transport
Parent terms: is a thiamine transport; is a vitamin transmembrane transport; is a azole transmembrane transport; is a pyrimidine-containing compound transmembrane transport
Child terms with annotated genes: thiamine pyrophosphate transmembrane transport (2)
